# Trifluoroacetic acid

Organism: Homo sapiens
Source: DSigDB
Evidence: text mining of abstracts

Genes named with it (4):
- BBS9 (Bardet-Biedl syndrome 9): PMID 22700790, 22884784, 22789902, 22799035, 22312696, 23690066
- F3 (coagulation factor III, tissue factor): PMID 22730026, 24057089, 24702242, 22406350, 23778025, 20155939
- PRSS3 (serine protease 3): PMID 22160345, 22590972, 20845933, 23777617, 21604133, 20170425
- SSTR4 (somatostatin receptor 4): PMID 22687368, 22573142, 19944725, 19944725, 23892571, 23892571
